# Hypocalcemic vitamin D-resistant rickets ORPHA:93160

Organism: Homo sapiens
Source: Enrichr library Orphanet Augmented 2021
Set type: genes associated with a disease
Resource: http://www.orphadata.org/

Genes (101):
BCL3, TRADD, COXFA4L3, ABCC3, ALDH3B1, MAP2K3, NMI, CLIC1, ZNFX1, MR1, DTX2, RGS10, NFKB1, KCNN4, ANXA11, GBP3, SP100, TBC1D2, SECTM1, CXCL16, PLP2, RUNX1, VASP, TMCO4, TAP2,
RUNX2, IFIH1, SLC10A3, ANKRD22, IFI35, VDR, OSTF1, CASP8, IL10RB, OASL, PRRG4, TAP1, UNC93B1, SCAMP2, CARD6, S100A11, CD58, CRYBG1, ADGRE5, IL15RA, LTBR, TRIM38, CD44, B4GALT1, STING1,
CASP7, RNF135, PLEK2, DENND2D, ZBTB7B, ZG16B, IL1RN, OAS3, SERPINB8, ZC3H12A, POLD4, CAPG, TRIM25, PARP12, CD68, TCIRG1, IKBKE, SQOR, SLC50A1, ARPC1B, ELF4, DRAM1, TAGLN2, LRP10, LGALS3,
TYMP, MVP, SAMD9, ETHE1, TSPO, DTX3L, TRIM14, CSTA, CTSA, NFKB2, PLAUR, SP140L, BCL10, PRKCD, PLEKHN1, TOR4A, RELB, RAB27A, PRICKLE3, PSD4, IFI30, TICAM1, CASP4, HPSE, MLKL,
MICAL2
